# PD224635

Organism: Homo sapiens
Source: Probes & Drugs

Targets (4):
- CTSB (cathepsin B): covalent
- CTSK (cathepsin K): covalent
- CTSL (cathepsin L): covalent
- CTSS (cathepsin S): covalent
